Organism: Homo sapiens
Source: Enrichr library Orphanet Augmented 2021
Set type: genes associated with a disease
Resource: http://www.orphadata.org/

Genes (101):
- DDX1 (DEAD-box helicase 1)
- EEF1E1 (eukaryotic translation elongation factor 1 epsilon 1)
- INTS13 (integrator complex subunit 13)
- NOLC1 (nucleolar and coiled-body phosphoprotein 1)
- WDR12 (WD repeat domain 12)
- LRPPRC (leucine rich pentatricopeptide repeat containing)
- RFC3 (replication factor C subunit 3)
- CCT3 (chaperonin containing TCP1 subunit 3)
- CSE1L (chromosome segregation 1 like)
- GARS1 (glycyl-tRNA synthetase 1)
- FARSB (phenylalanyl-tRNA synthetase subunit beta)
- CCT8 (chaperonin containing TCP1 subunit 8)
- MTCH2 (mitochondrial carrier 2)
- MRTO4 (MRT4 homolog, ribosome maturation factor)
- RPP40 (ribonuclease P/MRP subunit p40)
- UBE2T (ubiquitin conjugating enzyme E2 T)
- CCNB1 (cyclin B1)
- MRPL19 (mitochondrial ribosomal protein L19)
- CCT7 (chaperonin containing TCP1 subunit 7)
- CCT2 (chaperonin containing TCP1 subunit 2)
- CCT4 (chaperonin containing TCP1 subunit 4)
- NOL11 (nucleolar protein 11)
- CTPS1 (CTP synthase 1)
- ILF2 (interleukin enhancer binding factor 2)
- GPATCH4 (G-patch domain containing 4 (gene/pseudogene))
- RRM1 (ribonucleotide reductase catalytic subunit M1)
- TIPIN (TIMELESS interacting protein)
- NOP58 (NOP58 ribonucleoprotein)
- RANBP1 (RAN binding protein 1)
- MRPL3 (mitochondrial ribosomal protein L3)
- UTP4 (UTP4 small subunit processome component)
- IMMT (inner membrane mitochondrial protein)
- ATIC (5-aminoimidazole-4-carboxamide ribonucleotide formyltransferase/IMP cyclohydrolase)
- MRPS9 (mitochondrial ribosomal protein S9)
- WDR77 (WD repeat domain 77)
- PWP1 (PWP1 homolog, endonuclein)
- ORC5 (origin recognition complex subunit 5)
- PSMD1 (proteasome 26S subunit, non-ATPase 1)
- COQ3 (coenzyme Q3, methyltransferase)
- SUPT16H (SPT16 homolog, facilitates chromatin remodeling subunit)
- MCM4 (minichromosome maintenance complex component 4)
- DRG1 (developmentally regulated GTP binding protein 1)
- GART (phosphoribosylglycinamide formyltransferase, phosphoribosylglycinamide synthetase, phosphoribosylaminoimidazole synthetase)
- METAP2 (methionyl aminopeptidase 2)
- NPM1 (nucleophosmin 1)
- PAICS (phosphoribosylaminoimidazole carboxylase and phosphoribosylaminoimidazolesuccinocarboxamide synthase)
- SF3A3 (splicing factor 3a subunit 3)
- PPIL1 (peptidylprolyl isomerase like 1)
- UCK2 (uridine-cytidine kinase 2)
- DLAT (dihydrolipoamide S-acetyltransferase)
- GMNN (geminin DNA replication inhibitor)
- PA2G4 (proliferation-associated 2G4)
- PUS7 (pseudouridine synthase 7)
- PSMB2 (proteasome 20S subunit beta 2)
- BRIX1 (biogenesis of ribosomes BRX1)
- NME1 (NME/NM23 nucleoside diphosphate kinase 1)
- ZWILCH (zwilch kinetochore protein)
- EBNA1BP2 (EBNA1 binding protein 2)
- MRPS35 (mitochondrial ribosomal protein S35)
- HSPD1 (heat shock protein family D (Hsp60) member 1)
- RARS1 (arginyl-tRNA synthetase 1)
- TIMM23 (translocase of inner mitochondrial membrane 23)
- PAK1IP1 (PAK1 interacting protein 1)
- PPIA (peptidylprolyl isomerase A)
- OLA1 (Obg like ATPase 1)
- MRPS27 (mitochondrial ribosomal protein S27)
- SAAL1 (serum amyloid A like 1)
- GLO1 (glyoxalase I)
- HSP90AB1 (heat shock protein 90 alpha family class B member 1)
- SAE1 (SUMO1 activating enzyme subunit 1)
- EIF2B3 (eukaryotic translation initiation factor 2B subunit gamma)
- ABCE1 (ATP binding cassette subfamily E member 1)
- IARS1 (isoleucyl-tRNA synthetase 1)
- DSCC1 (DNA replication and sister chromatid cohesion 1)
- CCT5 (chaperonin containing TCP1 subunit 5)
- NDC1 (NDC1 transmembrane nucleoporin)
- BCCIP (BRCA2 and CDKN1A interacting protein)
- EIF2S1 (eukaryotic translation initiation factor 2 subunit alpha)
- XRCC6 (X-ray repair cross complementing 6)
- PRMT5 (protein arginine methyltransferase 5)
- RPF2 (ribosome production factor 2 homolog)
- GTPBP4 (GTP binding protein 4)
- C1QBP (complement C1q binding protein)
- PDCD5 (programmed cell death 5)
- RAN (RAN, member RAS oncogene family)
- CCT6A (chaperonin containing TCP1 subunit 6A)
- TSR1 (TSR1 ribosome maturation factor)
- CPSF3 (cleavage and polyadenylation specific factor 3)
- TCP1 (t-complex 1)
- TOMM5 (translocase of outer mitochondrial membrane 5)
- PSMG1 (proteasome assembly chaperone 1)
- SSBP1 (single stranded DNA binding protein 1)
- NDUFAF2 (NADH:ubiquinone oxidoreductase complex assembly factor 2)
- FH (fumarate hydratase)
- OGFOD1 (2-oxoglutarate and iron dependent oxygenase domain containing 1)
- MRPL39 (mitochondrial ribosomal protein L39)
- EPRS1 (glutamyl-prolyl-tRNA synthetase 1)
- MRPL37 (mitochondrial ribosomal protein L37)
- ABCF2 (ATP binding cassette subfamily F member 2)
- NIFK (nucleolar protein interacting with the FHA domain of MKI67)
- PSMD14 (proteasome 26S subunit, non-ATPase 14)

Gene list: Brain calcification, Rajab type ORPHA:178506
